# peptide transmembrane transporter activity (GO:1904680)

Organism: Saccharomyces cerevisiae
Source: YeastEnrichr library GO Molecular Function 2018
Set type: genes annotated to a Gene Ontology molecular function

Genes (26):
TOM7, TOM20, TOM70, TIM18, SEC61, TIM50, TIM23, SAM50, TOM40, TIM17, PTR2, BPT1, SSH1, TIM22, TOM22, OPT2, TOM71, TOM6, BCS1, OPT1, TIM54, TOM5, STE6, YCF1, YGL114W,
TIM12
